# trans-2,3-dihydro-3-hydroxy-anthranilate isomerase activity

Organism: Pseudomonas aeruginosa PAO1
Source: Gene Ontology annotations
Aspect: molecular function
Evidence codes: IEA electronic annotation

Catalysis of the reaction: (2S,3S)-2,3-dihydro-3-hydroxyanthranilic acid = (1R,6S)-6-ammonio-5-oxocyclohex-2-ene-1-carboxylate.

Genes annotated directly (1):
- phzF1 (trans-2,3-dihydro-3-hydroxyanthranilate isomerase): enables, IEA

Identifier: GO:0102943
Parent terms: is a intramolecular oxidoreductase activity, transposing C=C bonds
